microRNA set: pancreatitis upregulated
Species: Homo sapiens
Database: miEAA, Published Diseases mature

microRNAs (50):
- hsa-miR-105-3p
- hsa-miR-1183
- hsa-miR-1226-3p
- hsa-miR-1249-3p
- hsa-miR-1250-5p
- hsa-miR-1252-5p
- hsa-miR-1257
- hsa-miR-126-5p
- hsa-miR-1268a
- hsa-miR-129-5p
- hsa-miR-1304-5p
- hsa-miR-130b-5p
- hsa-miR-135a-3p
- hsa-miR-135a-5p
- hsa-miR-142-3p
- hsa-miR-16-5p
- hsa-miR-191-5p
- hsa-miR-193b-3p
- hsa-miR-194-3p
- hsa-miR-19b-1-5p
- hsa-miR-200b-5p
- hsa-miR-204-5p
- hsa-miR-27a-5p
- hsa-miR-296-3p
- hsa-miR-29b-1-5p
- hsa-miR-302d-3p
- hsa-miR-30b-3p
- hsa-miR-32-3p
- hsa-miR-34a-5p
- hsa-miR-34c-5p
- hsa-miR-374a-5p
- hsa-miR-374b-3p
- hsa-miR-376a-5p
- hsa-miR-486-5p
- hsa-miR-498-5p
- hsa-miR-514a-3p
- hsa-miR-521
- hsa-miR-523-3p
- hsa-miR-539-5p
- hsa-miR-574-5p
- hsa-miR-595
- hsa-miR-608
- hsa-miR-619-3p
- hsa-miR-661
- hsa-miR-668-3p
- hsa-miR-876-3p
- hsa-miR-885-5p
- hsa-miR-892b
- hsa-miR-920
- hsa-miR-92a-1-5p
